Disease: ARTHROGRYPOSIS, PERTHES DISEASE, AND UPWARD GAZE PALSY
Species: Homo sapiens
Database: Rat Genome Database disease ontology annotations
Identifier: DOID:9008794
Synonyms: APUG
Parent terms: is a arthrogryposis multiplex congenita; is a osteonecrosis; is a Legg-Calve-Perthes disease; is a ophthalmoplegia; is a Paralysis
Evidence codes: IAGP association of genotype and phenotype

Genes annotated directly (1):
- NEK9 (NIMA related kinase 9): IAGP from ClinVar; IAGP from OMIM; IAGP from ClinVar PMID:25741868; 1 more
